N-(p-Methoxyphenyl)anthranilic acid
Homo sapiens, Probes & Drugs

Targets (4):
- AKR1C2 (aldo-keto reductase family 1 member C2): biochemical pActivity 6.16
- AKR1C3 (aldo-keto reductase family 1 member C3): biochemical pActivity 7.05
- DHODH (dihydroorotate dehydrogenase (quinone)): biochemical pActivity 5.0
- RORC (RAR related orphan receptor C): biochemical pActivity 4.65
